Set: Hindbrain
Species: Mus musculus
Database: Enrichr library Allen Brain Atlas
Set type: genes expressed above or below the brain average in a brain structure
Resource: http://www.brain-map.org/

Up-regulated or higher (595):
Itpr3, Btg1, Nfe2l2, Tbx15, Polr3k, Krt16, Gal3st3, SERPINA3, Sync, Zic1, Mesp2, Wfdc5, Slc45a3, Rbak, Itpripl2, Frrs1, Tnc, Grm4, Dnali1, Fam78b, Gdf10, Tubb1, Anxa4, Slc24a5, Ceacam1,
Lrrc49, C12ORF65, Mtus1, CCT8L2, Baz2b, Cxcr1, Vsx2, Pla2g2e, Gmps, Ptprr, Fgf15, C1ORF74, Esrrg, TAS2R41, Prss57, Pilrb1, Glud1, Tjp2, Ly75, Bpifc, Hepacam, Tsfm, Psma8, Exog, Rab43,
Herpud2, Lgals1, Dck, Kank4, Slc9a3, Nkain4, Hipk2, Tmem225, Casq2, Ltbp2, Grb7, Stap2, Appl2, Wnt10b, Slc4a8, Panx2, Aspg, Creb3l1, P2rx6, Pam16, Hoxa2, Gpha2, Mmp24, Mybpc1, Fgfr4,
Gtf3a, Rnaseh2a, Or10j5, Sox14, Cep76, Sox9, Cast, Eps8l3, Foxp4, Lcat, Parp16, Ldlr, Hoxc5, Bcar1, Hey2, Fshr, S1pr3, Krt84, Galnt13, Taf13, Akap12, Rps6ka1, Als2, Gsdmd, Aanat,
Hmx1, Mmel1, Ptpn18, Pex14, C9ORF173, Git2, Kif15, Tff3, Lrrc52, Hsd11b1, Ttbk2, Gbx2, Chml, Myo1a, Cdh15, Nkrf, Dao, Tor3a, Ociad1, Calhm2, Dkk4, Prkaa1, Creg1, Cbln3, Lrrc34,
Mpzl1, Odf2, Kit, Fermt3, Kcnk18, Klhl15, Ttll4, Gata3, Itga3, Impdh1, Sdr9c7, Gpr82, Arap1, Hibch, Rpp14, Cyp2r1, Cyth3, Rbm4b, Mnat1, G6pdx, Pla2g4a, Hopx, Tmem204, Plxna3, Siah3,
Snrk, Gcm1, Ptpn22, Mc1r, Grin3b, Slc11a2, Foxa2, Cnot6, Kitl, Dpysl4, Trim36, Ankrd35, Pdlim2, Rnf182, Pcdhgc3, Sit1, Msgn1, Itgb1bp1, Patl1, Glra4, Pdp2, Zbtb44, CCL3L3, Timp4, Ttll5,
Tmem63a, Tst, Capn1, Cpt1a, Pld1, Exph5, Tex13a, Vim, A4gnt, Gna13, Nox1, Gjb1, Nfkbie, Ano2, Triobp, Gcnt3, Wnt8b, Foxl1, Pde5a, Zic2, Abtb2, Slc36a4, Cd300a, Lrrc27, Grin2c,
Hars1, Or2t6, KIAA1919, Elovl2, Rhbdd3, Coro2b, Nat8b-ps, CST9L, Zcwpw1, Cdh23, Gp2, Piwil4, Ocm, Aqp2, Pdcl, Dppa4, Tph2, Paqr6, Aff1, Slc35c1, Strc, Wdr81, Col18a1, Spry3, Arhgap31,
Med8, Mrap2, Marchf2, Mtap, Corin, Rassf4, Msto1, KIAA1377, MRGPRX4, Ermp1, Pon3, Gls, Folr1, Hoxb8, Rnf43, Minar1, Cthrc1, Edaradd, Fam76b, Taf5, Homer3, Nexn, Tubb4a, Ak8, ZNF384,
Crygn, Gabra6, Mrpl10, Rarres1, Kcnk10, Myc, Ptprc, Slbp, Sv2c, Il4ra, Pcnx3, C15ORF27, Pcp2, Irx2, Tbc1d4, TAS2R1, Tnfrsf1a, Psd2, Slc25a31, Syne2, Tmem41a, Eif5a2, Apln, LOC100507656, Kctd9,
Nbr1, Gipc2, Prag1, Astn2, Ufc1, Opn3, Fam170a, Hoxc4, Pou4f1, Aqp9, CLCA4, Tyrp1, Pglyrp2, Steap4, Pappa2, Slc4a4, Tas1r3, Tfpi2, Tigd4, Them4, Pla2g2f, Tmprss5, Cnksr3, Slc35e4, Strn3,
Dtd1, Hspb1, Smarcd2, Pxk, Neurod1, Gpr33, KIAA2026, Calcb, Smc1b, Gli1, P2ry14, Pax6, Casp8ap2, Slc25a18, Zfp687, A2m, Plcd4, Specc1, Kank2, Snai1, Zbtb46, Ankrd53, Ar, Mpeg1, Adamdec1,
Ahr, Mybpc3, Trpc3, Ing1, Gjd4, Prrx2, Evpl, Rilp, Agpat3, Mlxipl, Ntn1, Dctd, Lhpp, Xpnpep2, Clgn, Arhgef37, Kcna10, Folr2, Pex13, Slc38a4, Rfx4, Hunk, Frs3, Slc39a14, Ptpn13,
Ablim1, Pex10, Scaper, Mcc, Atp2a3, Dusp10, En2, Rcor2, Kcna7, Nod1, Rgl3, Celsr1, Zhx3, Atp5pf, Gpr157, Klk4, Dnm3, Fbxo17, Entpd3, Serpinb9, Mrpl19, Dmp1, Pcdhb2, Lta, Crtam,
Gcsh, Pax8, Cdc42ep4, Wnt2b, Il16, Dusp5, Ptch1, Setbp1, Renbp, Gpr75, Prdm16, Kcnk1, Spp1, C3ORF58, Uap1l1, Elf4, Anxa2, Gfus, Fam170b, Adamts10, C1ORF21, Myl12b, Rbmx2, Htr1b, Cbln1,
Pmp22, Foxp3, Atmin, Slc4a2, Plxdc1, Tbx21, Armcx5, Cep72, Gpr180, Grid2, Pcdhga2, Gpx7, Stk32a, Taf1d, Inpp5e, Tufm, Hif3a, ZNF408, Gata4, Megf10, Col14a1, Kcnj13, Blmh, Fam117a, Sox5,
Qrsl1, Asah2, H3c8, Ms4a1, Slc6a4, Ddt, Fgf7, Pycr1, Ca13, Tmem154, Pogk, Anxa9, Ttc9c, Gba1, Dap, Fem1c, Best2, Wee2, Fam107b, Plekho2, Nek2, Ttll3, Fstl1, Gprc5c, Ildr1,
Ptger4, Slc1a6, Gng13, Dgkd, Gpr183, Slc41a3, Sp7, Gem, Wscd2, B3galnt2, Ccdc34, Galnt12, Selenom, Erc1, Lhx1, Gpr63, Cideb, P2rx5, Plcb3, Nod2, Rtel1, TAS2R7, Dipk1c, Ghrh, Gldn,
Clec11a, Palb2, Or13g1, Lims1, Or51b6, Dbh, Rnh1, Lgr4, Anln, Cops9, Slc9a5, Acsbg1, Hars2, Slc22a4, Mtss1, Asph, Dnajc3, Pepd, Abca7, Stk36, Asb2, Wiz, Slc66a2, Fbxo40, Mmp25,
Ptpn7, Mto1, Slc18a3, Npr1, Ptprz1, Thtpa, Pcsk6, Npas3, Chn2, Ryk, Card6, Fnta, Lhx5, Ebf1, Esyt1, Casp14, Myom3, Wnt3, Mpp7, Hk2, Rhod, E2f2, Ski, Kcnt1, Arhgap5,
Hcrtr2, Eps8l1, Ptprm, Rnf19b, Cep295nl, Otog, Gsr, Klf1, Abcc2, Metrn, Stk17b, Ankrd55, Cln8, S100b, Arhgef26, Rasal3, Myorg, Tsc22d4, B3gnt5, Gpc6, Prex2, Fam107a, Glra1, Rab32, Chd7,
Lrch1, Pitpnm1, Dnajb7, Nobox, Fbln7, Reln, Sgpp2, Ppp2r2b, Asb17, Kcnj14, Sptlc3, Slc35d1, Clec16a, Phc2, Ncoa4, Catsper1, Ca7, Alpk2, Lnx2, Hspb2, Nodal, Dcun1d4, Dpf3, Max, Icmt,
Kcnq4, Efhd1, Pkp3, Rdh11, Tex261, Hbegf, Klhl8, Pou5f1, Nr2f6, Hand1, Prkg1, Cabp7, Dnai7, Yars1, Sec31b, Hoxd10, Pdgfrl, Pou2f1, Lgi4, Ublcp1

Down-regulated or lower (560):
Actl6b, Actr2, Adgrl3, Agap2, Agpat4, Ak5, Akap11, Alas1, Amfr, Amotl1, Anapc5, Ankra2, Ankrd10, Ankrd46, Anks1b, Anks4b, Ap1s1, Ap2a2, Ap2m1, Ap2s1, Ap3m2, Api5, Aplp1, Arf5, Arfgap1,
Arfip2, Arg2, Arhgap27, Arid3b, Arpc3, Astn1, Atg13, Atp6ap1, Atp6v0c, Atp8b2, Atxn1, Atxn10, B4galt3, Barhl2, Bcap29, Bcl11b, Bhlhb9, Bin1, Bptf, Btrc, Bub3, C11ORF58, C1ORF95, C1qa, C1qc,
C1qtnf4, C2cd2l, C4ORF29, C6ORF62, C9ORF142, Ca11, Ca4, Cacna1h, Cacna2d1, Cacnb1, Cacnb3, Calb1, Calhm5, Camk2a, Camk2b, Casd1, Ccnd1, Ccnk, Cct7, Cd200r1l, Cdc50a, Cdh10, Cdh11, Cdk5, Cdk5r1,
Cdk7, Cdk9, Cdkl5, Celf2, Celf3, Celsr3, Chd3, Chd5, Chn1, Chrm1, Chrm3, Chrna2, Chst1, Chuk, Cilk1, Clip2, Clk4, Cnbp, Cnot3, Cntn3, Col4a1, Cox7a2, Cox7a2l, Cpe, Cpne5,
Cpne6, Cpne7, Cpsf7, Crocc, Cryzl1, Csf1r, Csmd1, Csmd3, Csnk1e, Cspg5, Ctnnb1, Ctsa, Ctxn1, Cul4b, Cxadr, Cxcl14, Cyc1, Cyp46a1, Dbn1, Dbnl, Dbr1, Dcaf12l2, Ddhd1, Ddx17, Ddx5,
Ddx50, Dedd, Dgcr8, Dicer1, Dlg4, Dlk2, Dnajc13, Dolpp1, Dpf1, Dpy19l3, Dscam, Dscaml1, Dynll1, Dynlrb1, E2f3, Edc4, Efna1, Egr1, Eif2ak4, Eif2b5, Eif3c, Elmo2, Epha4, Erc2, Ereg,
Erlin1, Esco1, Evc, Evl, Exd2, Exosc5, Fam171b, Fam50a, Far1, Fat3, Fbh1, Fbxl16, Fbxl3, Fbxo22, Fbxo25, Fgf14, Fkbp1a, Flii, Flot1, Frat1, Fscn1, Fto, Fxn, Fxr2, Fyn,
Fzd3, G3bp2, Gabarapl1, Gabbr1, Gabrb1, Gabrb2, Gabrb3, Galntl6, Gap43, Gapdh, Gas7, Gdf6, Gga1, Glipr1l2, Glod4, Gnai1, Gnb2, Gpr146, Gpr17, Gpr83, Gria1, Gria2, Grid1, Grik2, Grik5,
Grin2b, Grk3, Grm7, H2ac4, Hacd2, Hdac2, Hirip3, Hmgn1, HMP19, Hnrnpd, Hnrnpl, Hnrnpu, Hp1bp3, Hpcal4, Hprt1, Hrh3, Hsp90ab1, Hspa2, Hspa4, Hsph1, Huwe1, Ica1l, Ift38, Igfbpl1, Igsf8,
Il10rb, Il1rapl1, Ints10, Ipo9, Itm2c, Iyd, Jph4, Kalrn, Kansl1, Kcnb1, Kcnf1, Kcnj9, Kcnt2, Kctd11, Kctd16, Kdm4b, KIAA1467, Kif1a, Kif24, Kifc2, Klf4, Klf5, Krabd3, Kri1, Kynu,
Lancl1, Lca5, Ldb1, Ldha, Leng8, Lhx9, Lime1, Lingo1, LOC728392, Lratd1, Lrfn5, Lrrc45, Lrrc7, Lrrn2, Lrrtm1, Lta4h, Luc7l3, Lztr1, Macroh2a1, Maged1, Malt1, Man2c1, Mansc1, Map2k1, Map2k4,
Map6d1, Mapk1, Mapk8ip3, Marchf6, Marcksl1, Mark3, Mat2a, Matk, Mbd6, Med29, Mef2c, Memo1, METTL2A, Mlf2, Mllt11, Mlph, Mmachc, Morf4l2, Mpp2, Mprip, Msl1, Mta1, Psap, Mtch1, Mycbp2, Myl6,
Myt1l, Ncald, Ncoa3, Ncoa5, Necab1, Nedd4l, Nedd8, Nell2, Neu3, Nfrkb, Nherf1, Nipal3, Nktr, Nlgn2, Nlgn3, Nop56, Nos3, Npas2, Npy1r, Nr1i2, Nrxn1, Nsfl1c, Ntpcr, Ntrk2, Nucks1,
Nxf1, Nxph3, Oaf, Oaz1, Optc, Oxct1, Pabpn1, Pacs1, Paip2, Pam, Parp8, Pcdh19, Pcdha7, Pcdhga10, Pcdhga12, Pcdhga8, Pcmtd2, Pcsk2, Pdcd4, Pde1a, Pdgfra, Pdlim7, Pdzd11, Pea15a, Pes1,
Pfkl, Pfkp, Pgrmc1, Phc1, Phf12, Phf14, Phf3, Phka2, Pi4ka, Pim1, Pisd, Pja1, Pkm, Plcd3, Pld3, Plk2, Pmm2, Pnoc, Pou5f2, Ppan, Ppfia3, Ppia, Ppic, Ppp1r12a, Ppp1r14c,
Ppp1r1a, Ppp6r2, Prelid1, Prickle2, Prkar1b, Prkar2b, Prkcg, Prnp, Prrc2a, Prrc2b, Psmb4, Psmb5, Psmd3, Pten, Ptpn2, Ptprn, Ptprn2, Pum2, Rab14, Rab3c, Rab6a, Rac1, Rapgefl1, Rasal1, Rbm14,
Rbm34, Rbm5, Retreg2, Rflnb, Rgl1, Rgma, Rgs4, Rhbdl1, Rhob, Ric8a, Rimbp2, Rims3, Rnf10, Rnf114, Rnpep, Rogdi, Rpf2, Rpl10, Rpl11, Rpl15, Rpl23, Rpl27a, Rpl5, Rpl6, Rpl7a,
Rpl8, Rpn2, Rps16, Rps23, Rps3, Rsph4a, Rtn1, Rtn3, Rxrg, S100pbp, Safb, Sar1a, Satb1, Sbf2, Scamp5, Scoc, Sdc3, Sdccag8, Sec61a2, Senp3, Setd3, Sez6l, Sfpq, Sgsm1, Sgsm2,
Sh2d5, Sh3pxd2b, Shank2, Shisa7, Sirpa, Six2, Slc17a9, Slc22a17, Slc24a3, Slc25a23, Slc2a13, Slc30a2, Slc35a1, Slc6a7, Slc7a4, Slf2, Snca, Snd1, Sntg1, Snx15, Sobp, Sox12, Sprn, Add1, Srek1,
Srsf2, Ssbp4, Ssh3, St8sia3, Stard7, Stk32c, Stmn1, Stx1a, Stxbp6, Sub1, Sugp2, Sulf2, Sumo1, Sumo2, Swi5, Syngap1, Syngr3, Synpr, Syt1, Tbce, Tcaf1, Tcea2, Tceal6, Tctn3, Tef,
Tial1, Tiam1, Tmeff2, Tmem109, Tmem179, Tmem198, Tmem38a, Tmem59, Tmod2, Tnfaip6, Tnrc6b, Tnrc6c, Tob1, Top2b, Tppp, Trafd1, Trank1, Trappc6b, Trerf1, Trim44, Trim63, Trmt1, Trp53bp1, Trps1, Trrap,
Tsnax, Tspan3, Tspyl1, Ttc14, Tub, Tubb2a, Tusc3, Txn2, Ube2o, Uchl1, Unc13b, Uqcrc1, Usp11, Usp22, Usp27x, Usp30, Utp4, Vcp, Vgf, Vmac, Vps33a, Vps35, Wdr47, Ylpm1, Zc3h11a,
Zcchc18, Zfand3, Zfp207, Zfp365, Zfp445, Zfp523, Zfp827, Zmynd11, Zwint
